Organism: Rattus norvegicus
Source: Gene Ontology annotations
Aspect: biological process
Evidence codes: IEA electronic annotation; ISO sequence orthology

Genes annotated directly (2):
- Tnfsf11 (TNF superfamily member 11): involved in, ISO
- Tnfrsf11a (TNF receptor superfamily member 11A): involved in, IEA; ISO

GO term: positive regulation of fever generation by positive regulation of prostaglandin secretion
Any process that increases the rate or extent of fever generation via positive regulation of the frequency, rate or extent of the regulated release of a prostaglandin from a cell.
Identifier: GO:0071812
Parent terms: is a positive regulation of fever generation; is a positive regulation of prostaglandin secretion
